fructose 1,6-bisphosphate metabolic process
Escherichia coli K-12, Gene Ontology annotations

The chemical reactions and pathways involving fructose 1,6-bisphosphate, also known as FBP. The D enantiomer is a metabolic intermediate in glycolysis and gluconeogenesis.

Identifier: GO:0030388
Synonyms: fructose 1,6-bisphosphate metabolism
Parent terms: is a organophosphate metabolic process; is a carbohydrate derivative metabolic process
Aspect: biological process
Evidence codes: IBA biological aspect of ancestor

Genes annotated directly (3):
- glpX (fructose-1,6-bisphosphatase 2): involved in, IBA
- pfkA (6-phosphofructokinase 1): involved in, IBA
- yggF (fructose 1,6-bisphosphatase YggF): involved in, IBA
